microRNA set: nuclear-transcribed mRNA catabolic process, exonucleolytic, 3'-5' (GO:0034427)
Species: Mus musculus
Database: miEAA, GO Annotations indirect mature

microRNAs (24):
mmu-miR-3089-5p mmu-miR-665-3p mmu-miR-804 mmu-miR-343 mmu-miR-509-5p mmu-miR-709 mmu-miR-3473d mmu-miR-3082-5p mmu-miR-292a-5p mmu-miR-1195 mmu-miR-759 mmu-miR-5135 mmu-miR-10b-5p mmu-miR-290a-5p mmu-miR-10a-5p mmu-miR-706 mmu-miR-139-5p mmu-miR-3097-3p mmu-miR-339-5p mmu-miR-204-5p mmu-miR-674-5p mmu-miR-211-5p mmu-miR-717 mmu-miR-298-5p
